microRNA set: THBS2
Species: Homo sapiens
Database: miEAA, miRTarBase mature

microRNAs (81):
hsa-miR-6762-5p, hsa-miR-4753-3p, hsa-miR-4657, hsa-miR-4491, hsa-miR-5572, hsa-miR-4326, hsa-miR-6814-5p, hsa-miR-1307-3p, hsa-miR-6817-3p, hsa-miR-4536-5p, hsa-miR-365a-3p, hsa-miR-663a, hsa-miR-1343-5p, hsa-miR-29b-3p, hsa-miR-510-5p, hsa-miR-6793-3p, hsa-miR-135b-5p, hsa-miR-3127-3p, hsa-miR-7853-5p, hsa-miR-6824-3p, hsa-miR-6818-3p, hsa-miR-670-3p, hsa-miR-3191-5p, hsa-miR-6737-5p, hsa-miR-4723-3p,
hsa-miR-3193, hsa-miR-6873-3p, hsa-miR-4281, hsa-miR-365b-3p, hsa-miR-6515-3p, hsa-miR-129-1-3p, hsa-miR-6855-5p, hsa-miR-299-3p, hsa-miR-1266-5p, hsa-miR-6845-3p, hsa-miR-6839-5p, hsa-miR-1236-3p, hsa-miR-744-5p, hsa-miR-6819-5p, hsa-miR-4719, hsa-miR-3170, hsa-miR-6826-3p, hsa-miR-6845-5p, hsa-miR-133a-3p, hsa-miR-4469, hsa-miR-6787-5p, hsa-miR-6756-3p, hsa-miR-518c-5p, hsa-miR-6769b-3p, hsa-miR-4518,
hsa-miR-593-3p, hsa-miR-3922-5p, hsa-miR-378j, hsa-miR-6798-5p, hsa-miR-130b-5p, hsa-miR-4667-3p, hsa-miR-6833-3p, hsa-miR-6809-3p, hsa-miR-129-2-3p, hsa-miR-3183, hsa-miR-361-3p, hsa-miR-4771, hsa-miR-938, hsa-miR-662, hsa-miR-105-5p, hsa-miR-6741-3p, hsa-miR-1228-3p, hsa-miR-939-5p, hsa-miR-27b-3p, hsa-miR-1470, hsa-miR-6895-3p, hsa-miR-4768-5p, hsa-miR-1908-5p, hsa-miR-193b-5p, hsa-miR-5706,
hsa-miR-3615, hsa-miR-6767-5p, hsa-miR-6844, hsa-miR-4782-5p, hsa-miR-6812-5p, hsa-miR-6764-3p
